Organism: Homo sapiens
Source: Enrichr library DepMap WG CRISPR Screens Broad CellLines 2019
Set type: genes whose CRISPR knockout reduces the fitness of a cancer cell line
Resource: https://depmap.org/

Genes (396):
AAAS, ABCG1, ACACA, ACLY, ADAR, ADAT3, ADNP, AHCYL1, ALX3, AMD1, ANKRD11, AP1G1, APC, ARF1, ARHGAP11A, ARHGAP23, ARHGEF7, ASPM, ATIC, ATP5F1A, ATP5PB, ATP5PF, ATP5PO, ATP6V0D1, BCL9L,
BET1, BIRC6, BOLA2, BORCS5, BORCS6, BORCS7, BORCS8, BTAF1, BTF3, C18ORF21, C19orf25, C1orf74, C8orf33, CACNA1G, CAD, CAND1, CCDC12, CCDC137, CCDC78, CCND2, CCP110, CCZ1B, CD2BP2, CD46, CDCA3,
CDH5, CDK4, CDK5RAP2, CDX2, CEP152, CEP97, CIAO2A, CIT, CKS2, CLCC1, CLK2, CLUH, COA5, COA6, COG7, COP1, CORO6, COX10, COX11, COX19, COX4I1, COX6A1, COX6B1, CR1L, CS,
CSDE1, CSH2, CYFIP1, CYP4F11, DCAF15, DCPS, DCUN1D1, DDA1, DDI2, DDN, DDRGK1, DDX19B, DDX39B, DET1, DGCR8, DHFR2, DHX30, DHX35, DHX38, DNAAF5, DNAJA1, DNM1, DOCK7, DPH1, DPH2,
DPPA2, DPPA5, DUSP8, EAF1, EEF1AKMT2, EEF1E1, EFR3A, EFR3B, EGFR, EIF3J, ELOF1, EPS8L3, ERBB2, ERBB3, ESPN, EXOC2, FADD, FADS2, FASN, FBXO47, FBXO7, FBXW11, FCGR1BP, FCHO2, FDX2,
FEM1A, FH, FIS1, FLII, FOXL2, FPGS, GAB1, GABPB1, GART, GATB, GATC, GFPT1, GLRX3, GNPNAT1, GNS, GPATCH1, GPR61, GRHL2, GTF2H2, GTF2I, H2AC18, HEATR5B, HIKESHI, HNRNPF, HOMER3,
HSPA8, IMPDH1, INS, IPPK, KEAP1, KHDRBS1, KIF20A, KIFBP, KLF5, KMT2D, KRAS, KRT17, KXD1, LARP1, LASP1, LCMT2, LENG1, LIG3, LIN52, LLPH, LPAR2, LST1, LTBP3, MAP1LC3A, MAPRE1,
MATR3, MCM10, MCRS1, MED27, MEX3A, MGAT1, MINDY2, MMACHC, MPC2, MPHOSPH6, MRPL1, MRPL11, MRPL23, MRPL24, MRPL30, MRPL37, MRPL44, MRPL46, MRPL47, MRPL48, MRPL51, MRPS17, MRPS18C, MRPS2, MRPS28,
MRPS30, MT2A, MTG1, MTHFD1, MTR, MYH14, MYL6, NAMPT, NARS2, NCDN, NDUFA13, NDUFB7, NDUFS3, NEMF, NGDN, NISCH, NOSIP, NPIPA5, NPIPB5, NPIPB6, NSMCE4A, NSRP1, NSUN4, NUP37, NUP50,
NXT1, ODR4, OPA1, OR2A1, OSBP, OVCA2, OVGP1, OXA1L, PAICS, PALB2, PAN2, PARN, PCM1, PCNT, PDE12, PDXK, PFAS, PFDN4, PGM3, PIGH, PIK3CA, PITRM1, PMM2, PNISR, POLG,
POLR1G, POLR2M, PPCDC, PPCS, PPME1, PRCC, PRP4K, PRPF39, PSPC1, PTAR1, PTCD1, PTMA, PTP4A2, PTTG1, PUM1, QRICH1, RAB10, RAB35, RAB7A, RAC3, RB1CC1, RBFA, RBM12, RBSN, RBX1,
RELA, RELB, REXO2, RFC1, RFK, RHEB, RIF1, RMND5A, RNF146, RPIA, RPL13A, RPL22L1, RPL26L1, RPS10, RPUSD4, RRAGA, RRAGC, RREB1, RTN3, SACK1C, SAMD4B, SCO1, SCRN2, SCYL1, SDHAF1,
SEMA5B, SETX, SGCE, SLC20A1, SLC22A17, SLC2A1, SLC30A9, SLC35C1, SLC35G6, SLC39A10, SLC3A2, SLC4A5, SLC4A7, SLC5A3, SLC7A1, SLC9D1, SLMAP, SLX9, SMUG1, SNRPA, SNRPB2, SOS1, SP2, SP7, SPTSSA,
SREK1, SRRD, SSB, STN1, STT3B, STX4, STXBP3, SUCO, SYNCRIP, SYNPO2L, TAPT1, TEFM, TM7SF2, TMEM242, TMEM97, TOX4, TRAPPC2L, TRIT1, TRMT1, TRMT10C, TRMT6, TRMT61A, TRNP1, TRPM2, TSC2,
TSC22D2, TSSK4, TUBB4B, TUBD1, TULP1, TVP23C, TWF1, UAP1, UBA6, UBE2C, UBE2K, UBE2S, UBFD1, UFSP2, UGP2, UMPS, UNC80, UQCR10, USE1, USP24, UTP6, UXS1, VCPIP1, VPS26A, VPS39,
VPS4B, WBP1L, WDR54, WDR59, WDR83, WRAP53, XRCC1, XTBD1, YPEL1, YPEL3, YWHAZ, ZBTB12, ZBTB7B, ZC3H10, ZC3H4, ZDHHC22, ZFR, ZNF133, ZNF629, ZNF638, ZNHIT1

Gene set: ESO-26
